ZNF445 (zinc finger protein 445)
Homo sapiens, ChEA3 tissue library, fibroblast

Content: genes co-expressed with the factor in samples of this tissue

Co-expressed genes (300):
CYSLTR1, INTU, NOPCHAP1, RPS6KA5, KLRD1, FRK, CCDC125, HINFP, KIAA1328, FAM221A, LRCH3, ADAMTSL3, KYNU, MORC4, KPNA5, HLA-DQA1, FAM241A, MIPOL1, KCNB1, TMEM212, BLOC1S6, CFLAR, C15orf40, METTL21A, ATP9B,
ASB3, FAM228B, CFAP54, ASTN2, FSIP2, TBC1D8B, C4orf36, TMEM45A, WDPCP, WTIP, PCDHA4, C12orf76, FTO, ACOT11, PGM5P2, SULT1B1, AGO3, PARP15, GOSR1, ZNF587, MCF2L2, REL, CA5A, CYP3A5, TMEM182,
SFT2D2, PEX26, HELB, L2HGDH, NEDD4, UNC80, RP11-10O17.1, ZNF562, DPY19L2P2, CCDC122, MTO1, ZNF383, FAM227A, RPAP2, LRIG2, ZNF8, ODF2L, HERC2P8, REXO1L1P, HERC2P5, SCAND2P, IKZF3, ZC3H11D, ZNF506, SMAD2,
PLEKHM1P1, CNKSR3, RASEF, CHD2, OPHN1, MYLK3, RREB1, ORC6, ORC4, ERVW-1, ATP10B, ZNF519, INPP5B, AL023806.1, XKR9, ZNF556, IL12RB1, TTC7B, NIBAN3, MGAT4C, MBD5, MED9, ABI2, MAPT, B4GALNT2,
TSLIG3C, MAPKAPK5, DNM1P51, HAPSTR1, MPV17L, RP11-192H23.4, DMAC2L, METTL2B, EYS, IRGQ, RP11-153M7.3, GNRHR2, ZNF264, MAB21L3, ZNF793, CFAP69, GREB1, OPRD1, PDE12, TIGD1, ZBTB37, ISG20L2, RP11-307A17.2, OTUD7B, CLN5,
ST3GAL2, ABHD1, POU2AF1, RILPL1, ZNF789, ZNF674, ZNF844, TSSC2, WDFY2, USP49, BORCS8, RSRC2, RIMS2, EPC1, SMG1P7, MTRFR, ZC3H12D, ZNF431, MYORG, KIR3DX1, IGSF6, RNFT2, ZNF639, POLR2J3, CATSPERG,
ZNF785, SPN, C2orf81, EPB41L4A, PRRG4, DNAJB7, SLC28A2, GK5, OPA3, VTI1A, SLC35E3, STARD8, ASB18, STK33, KLHL33, SMG1P1, SMG1, C5AR2, KAT6A, ZNF814, RNF115, SERPINA10, C2CD3, ZNF329, BBS5,
STARD9, UBN2, ZNF169, HERC2P9, NAIP, ZNF26, FRRS1L, ZBTB25, ARHGEF9, SLFN12L, SACK1F, FAM74A4, ZNF675, RGMA, ZNF471, AC110926.4, ANKLE2, CDC42EP3P1, SCART1, ZNF713, ZFP14, CIITA, LHFPL5, RP11-193I22.2, RPS23P8,
TAF8, GADL1, C4BPB, ARID1B, ZSCAN30, RASGRP3, FCAR, ZNF382, PHACTR4, ZNF891, GPATCH2L, XRCC2, SLC25A30, ZNF419, INO80C, ONECUT3, ZNF280D, SMIM5, CARNS1, HTN1, DNAL1, MS4A4E, COL9A1, LINC02210, SPTB,
ZBTB8B, BCAS4, RP11-98J23.1, AC004813.1, GYG2P1, CEP95, SLC2A3P4, CHST6, SH2D3A, MYO9A, HAMP, KANK3, AL136097.1, ANKLE1, ATP6V0A2, FBXL18, TOGARAM2, TMEM78, LPO, RP11-308D16.2, KANSL1, OR7E100P, ARHGEF39, TCF4, TMEM192,
SLC22A20P, NPFFR1, SLC29A4, LDHAL6CP, ETF1P2, MSANTD1, TCAF2, MDM4, CCDC144BP, KCNG4, SCAI, CFAP92, SYTL1, MEGF11, CHST12, TMEM266, EHMT1, SZT2, ZNF850, XPNPEP3, NOL9, ATXN2, DISC1, ZNF670-ZNF695, GSTO2,
ZNF665, AFG2A, BAZ2B, AAK1, EFHC1, EFCAB3, CACNG8, CRIPTOP6, SFXN2, SLC11A1, EXOSC6, CEP126, AC005154.7, TRIM52, RP11-848G14.5, RABGAP1L, XIAP, PLPP2, HLA-V, ACBD7, CHRNA7, ATXN3, CCDC30, TNRC6B, PLEKHH2
